# torc2 complex

Organism: Homo sapiens
Source: Harmonizome dataset GO Cellular Component Annotations 2015
Set type: cellular component

A protein complex that contains at least TOR (target of rapamycin) and Rictor (rapamycin-insensitive companion of TOR), or orthologs of, in complex with other signaling components. Mediates the phosphorylation and activation of PKB (also called AKT). In Saccharomyces, the complex contains Avo1p, Avo2p, Tsc11p, Lst8p, Bit61p, Slm1p, Slm2p, and Tor2p. (Gene Ontology, GO_0031932)

Genes (8):
- PINK1 (PTEN induced kinase 1)
- PRR5 (proline rich 5)
- RPL23A (ribosomal protein L23a)
- TTI1 (TELO2 interacting protein 1)
- RICTOR (RPTOR independent companion of MTOR complex 2)
- TELO2 (telomere maintenance 2)
- MTOR (mechanistic target of rapamycin kinase)
- PRR5L (proline rich 5 like)

Link: http://amigo.geneontology.org/amigo/term/GO:0031932
